BCL6 (Homo sapiens): relations recorded in MSigDB transcription factor motif sets

BCL6 has its expression controlled by ALX1; AR; ATF2; ATF3; CDC5L; CEBPA; CEBPB; EGR2; EGR4; ESR1; ESRRA; ETS2; FOXA1; FOXD3; FOXJ1; FOXJ2; FOXM1; FOXO4 [PMID 11777915, 15509806, 15577913, 16249378, 16943287, 19549844]; GATA1; GATA4; GATA6; GFI1; GTF2A1; GTF2A2; GTF3A.
BCL6 has its expression controlled by HIF1A; HLF; HMGA1; HSF1; HSF2; IRF7; ITGAL; LEF1; LMO2; MAFG; MECOM; MEF2A; MYC; NF1; NFE2L1; NFIL3; NR3C1; PAX2; PAX4; PDX1; PGR; POU2F1; REPIN1; RFX1; RUNX1.
BCL6 has its expression controlled by RUNX2; SP1; STAT1; STAT5A; STAT5B; TCF12; TCF3; TRAF4; VSX1; ZEB1; ZIC1.